phosphomannomutase activity
Canis lupus familiaris, Gene Ontology annotations

Catalysis of the reaction: alpha-D-mannose 1-phosphate = D-mannose 6-phosphate.

Identifier: GO:0004615
Parent terms: is a intramolecular phosphotransferase activity
Aspect: molecular function
Evidence codes: IBA biological aspect of ancestor; IEA electronic annotation

Genes annotated directly (2):
- PMM1 (phosphomannomutase 1): enables, IEA
- PMM2 (phosphomannomutase 2): enables, IEA; IBA
